Organism: Mus musculus
Source: CellMarker 2.0
Tissue: Blood
Condition: normal

Marker genes (3):
- Trbc2 (T cell receptor beta, constant 2): single-cell sequencing (PMID 29217582)
- Izumo1r (IZUMO1 receptor, JUNO): reported as Folr4; single-cell sequencing (PMID 29217582)
- Tcf7 (transcription factor 7, T cell specific): single-cell sequencing (PMID 29217582)

Cell type: Induced regulatory T (Treg) cell, Blood
Cell Ontology: CL:0000902
Papers: Spatial reconstruction of immune niches by combining photoactivatable reporters and scRNA-seq. Science (New York, N.Y.) 2017 (PMID 29217582)
